Transcription factor: ZNF470 (zinc finger protein 470)
Species: Homo sapiens
Database: ChEA3 tissue library, other lower GI
Content: genes co-expressed with the factor in samples of this tissue

Co-expressed genes (300):
CTDSPL2 GTPBP10 ALG10B ZNF626 PGGT1B SCAF11 SUZ12 ZNF702P CBR4 ZNF737 ZNF780B ZNF107 DNAJB14 ZNF253 PUS7L PFN1P2 ZNF615 WDR89 HNRNPU SUV39H2 ZFYVE16 CUL5 BLZF1 PDE6C RP11-474D14.2
GPR137C RBM41 ZNF816 ZNF675 TLCD4-RWDD3 ZNF17 ZNF420 ZNF197 ZNF441 TAS2R20 TRNT1 DDX6 NSD3 ZNF28 CREB1 TRIM33 DPY19L1P1 PRKAA2 NRG4 EIF4E ANGEL2 LDHAL6CP MRPL42 ZNF43 BCLAF1
SNX16 ZNF37BP DENND6A RFX3 ROCK1 DPY19L4 ZNF736 HYCC2 CCSAP RAB11FIP2 APPL1 REST EFCAB13 RBM12B GPR135 WHAMMP2 N4BP2L2 ORC2 CHML ZNF117 CCDC66 AC007000.10 ZNF493 RBAK RP11-255H23.2
G2E3 EFCAB7 WDR5B SMC6 TMF1 AACSP1 PIAS2 ZNF680 ZNF721 MTX3 MTAP ZBTB41 METTL14 TAF1A ZNF614 AEBP2 INO80D CEP85L CHORDC1 ZNF595 ZNF845 RP11-522B15.6 MFAP3L KTN1 ZNF354C
RUFY2 INTS2 ERI1 KANSL1L ST8SIA5 TRIM23 GPR180 TMTC3 ZNF260 NUFIP2 CCNT1 RP11-64D22.1 FAM76B ALG6 ZNF699 ZBTB44 CNOT7 DCAF17 UBXN7 SOCS4 PTPN4 UBE2Q2 SFPQ ZNF92 SNRNP48
ZNF510 ZNF571 ICE2 BCLAF3 RBM26 ODR4 MIER1 ERI2 ZNF624 ZNF85 ZNF180 RP3-382I10.7 PAPOLG AC026348.1 RP11-814E24.3 AC008914.1 CCNT2 SAMD3 THOC2 ASB4 VNN3P SPIN4 STAM2 CEP135 ZMYM1
PHF6 RAD50 ETAA1 AGGF1 ZKSCAN1 GGNBP1 CLHC1 UBE2W CHIC1 ZNF326 ZNF254 RP11-366M4.11 MFAP3 BNIP3P26 DPY19L2P1 ZNF654 ZNF709 ZNF529 NPIPB9 DHX36 RP11-313J2.1 ZNF813 TAS2R14 ZNF184 ZNF569
CTD-2062F14.2 TCAIM PPP2R5E ZNF799 TMEM260 INSL4 ZNF141 CARF PTAR1 MAP3K2 ZNF195 C2orf69 ERGIC2 RPS6KB1 GTF2A1 RBBP4 RP11-526D8.11 SEPTIN14 SMC5 ZNF572 KPNA3 TASOR ZNF41 GXYLT1 ZNF468
PAN3 PIGA TMEM167A UBN2 SLC25A36 CDH12P2 PRPF40A ZNF404 HDX HTRA4 LARP4 ZBED5 ENPP5 ZNF37A TIGD7 BNIP3P17 IFT80 ZNF770 ZNF816-ZNF321P ANKRD18EP GPR85 POT1 ZBED8 HACE1 THOC1
WDR36 TTC14 FNBP1L SOHLH2 TYW5 ZNF564 MOSMO ATRX FAM149B1 SCAI GLMN ZNF44 PPP4R2 ZNF33A ZNF443 WDR35 TLK1 TAF1B MYSM1 SREK1 PHC3 TMEM33 FAM47E OTUD6B DGKH
CTD-2623N2.3 CTD-2561J22.2 CTC-493P15.2 ZNF24 CCT6A3P CERT1 KRIT1 RP13-210D15.8 HECTD2 ZNF727 FAM185BP ZRANB2 SPATA6 DZIP3 TRAPPC6B CNTN3 RP11-586E1.1 TMED8 HOOK3 METTL15 E2F5 RP11-210N13.1 KLHL8 FSD1L MRE11
C21orf91 MTMR7 PTBP2 CATSPERE PCNX4 DCUN1D1 DCAF10 WRN AMD1 UBA6 RC3H1 GOLGA8J YAP1 KLHL28 ZNF782 CFAP44 FOXD4L5 TIAL1 NKTR CDC27 FAM120C MBTD1 ZNF264 BTBD8 KRR1P1
